Organism: Dictyostelium discoideum
Source: Gene Ontology annotations
Aspect: biological process
Evidence codes: IBA biological aspect of ancestor

Genes annotated directly (1):
- mserS (serine-tRNA ligase): involved in, IBA

GO term: mitochondrial seryl-tRNA aminoacylation
The process of coupling serine to seryl-tRNA in a mitochondrion, catalyzed by seryl-tRNA synthetase. In tRNA aminoacylation, the amino acid is first activated by linkage to AMP and then transferred to either the 2'- or the 3'-hydroxyl group of the 3'-adenosine residue of the tRNA.
Identifier: GO:0070158
Parent terms: is a seryl-tRNA aminoacylation; is a tRNA aminoacylation for mitochondrial protein translation
